# THIOTEPA

Organism: Homo sapiens
Source: Probes & Drugs

Targets (25):
- ABCB11 (ATP binding cassette subfamily B member 11): biochemical pActivity 4.08
- ADRA1A (adrenoceptor alpha 1A): cellular pActivity 7.36
- ADRA2A (adrenoceptor alpha 2A): cellular pActivity 4.85
- ADRA2B (adrenoceptor alpha 2B): biochemical pActivity 5.46
- ADRA2C (adrenoceptor alpha 2C): biochemical pActivity 5.36
- CHRM1 (cholinergic receptor muscarinic 1): biochemical pActivity 6.41
- CHRM2 (cholinergic receptor muscarinic 2): cellular pActivity 6.24
- CHRM3 (cholinergic receptor muscarinic 3): biochemical pActivity 5.03
- CYP2B1: biochemical pActivity 4.51
- CYP2B6 (cytochrome P450 family 2 subfamily B member 6): inhibitor; biochemical pActivity 5.32
- CYP3A4 (cytochrome P450 family 3 subfamily A member 4): biochemical pActivity 4.4
- DRD2 (dopamine receptor D2): biochemical pActivity 4.68
- DRD3 (dopamine receptor D3): biochemical pActivity 5.0
- HBB (hemoglobin subunit beta): biochemical pActivity 5.6
- HPGD (15-hydroxyprostaglandin dehydrogenase): biochemical pActivity 5.0
- HRH1 (histamine receptor H1): biochemical pActivity 7.2
- HTR2A (5-hydroxytryptamine receptor 2A): cellular pActivity 5.39
- HTR2B (5-hydroxytryptamine receptor 2B): cellular pActivity 5.8
- HTR2C (5-hydroxytryptamine receptor 2C): biochemical pActivity 5.03
- KCNH2 (potassium voltage-gated channel subfamily H member 2): biochemical pActivity 5.02
- LMNA (lamin A/C): biochemical pActivity 5.0
- OPRM1 (opioid receptor mu 1): biochemical pActivity 4.55
- SLC6A2 (solute carrier family 6 member 2): biochemical pActivity 7.75
- SLC6A3 (solute carrier family 6 member 3): biochemical pActivity 4.57
- SLC6A4 (solute carrier family 6 member 4): biochemical pActivity 8.15
